Organism: Canis lupus familiaris
Source: Gene Ontology annotations
Aspect: biological process
Evidence codes: IEA electronic annotation

Genes annotated directly (1):
- NLGN1 (neuroligin 1): involved in, IEA

GO term: positive regulation of synaptic vesicle exocytosis
Any process that activates or increases the frequency, rate or extent of synaptic vesicle exocytosis.
Identifier: GO:2000302
Parent terms: is a positive regulation of neurotransmitter secretion; is a positive regulation of regulated secretory pathway; is a regulation of synaptic vesicle exocytosis
Regulates: positively regulates synaptic vesicle exocytosis
